chromatin binding
Candida albicans SC5314, Gene Ontology annotations

Binding to chromatin, the network of fibers of DNA, protein, and sometimes RNA, that make up the chromosomes of the eukaryotic nucleus during interphase.

Identifier: GO:0003682
Parent terms: is a binding
Child terms with annotated genes: chromatin DNA binding (15); nucleosome binding (17); euchromatin binding (1); promoter-specific chromatin binding (2)
Aspect: molecular function
Evidence codes: IBA biological aspect of ancestor; IDA direct assay; IEA electronic annotation; IMP mutant phenotype

Genes annotated directly (4):
- YAF9 (Yaf9p): enables, IMP PMID:38376217
- FUN30: enables, IDA PMID:36896644; IBA
- POL1 (DNA-directed DNA polymerase alpha catalytic subunit): enables, IEA; IBA
- CAALFM_C407220CA (cohesin-loading factor complex subunit): enables, IEA; IBA

Genes annotated directly: enables, IEA (8):
DNA2, CAALFM_C105750CA, CDC54, CAALFM_C405740CA, RFC2, RFC1, CAALFM_C602930WA, SMX4

Genes annotated directly: enables, IBA (29):
- CAALFM_C307050WA (uncharacterized protein)
- VPS75
- RSC4
- SNF2 (SWI/SNF catalytic subunit)
- VID21 (Vid21p)
- CAALFM_C301310WA (putative ATPase)
- CAALFM_C504640CA (uncharacterized protein)
- STH1
- CAALFM_C208630CA (uncharacterized protein)
- CAALFM_C209880CA (uncharacterized protein)
- ESA1 (NuA4 histone acetyltransferase complex catalytic subunit)
- CAALFM_C106630WA (chromatin-binding protein)
- CAALFM_C112840WA (uncharacterized protein)
- IRR1 (Irr1p)
- CAALFM_C107340WA (chromatin-remodeling ATPase)
- CAALFM_C103360WA (chromatin-remodeling ATPase)
- TSM1 (Tsm1p)
- NAP1 (histone chaperone)
- BRN1 (condensin subunit)
- CDC45 (DNA replication initiation factor)
- SAS3 (Sas3p)
- ADA2 (chromatin-binding transcription regulator)
- ARP4 (Arp4p)
- RSC2
- SWD2 (WD-repeat containing protein)
- ISW2 (DNA translocase)
- CAALFM_C703850WA (uncharacterized protein)
- MCD1 (kleisin alpha)
- REC8

Further genes annotated to more specific terms (29):
CAALFM_C110330CA, CAALFM_C110920WA, CAALFM_C202110CA, CAALFM_C401130CA, CAALFM_C401910WA, CAALFM_C404510WA, CAALFM_C600190WA, CDC68, CDL1, CSE4, DPB4, EAF3, HHO1, HHT1, HHT21, HIR1, HIR2, HIR3, MED15, NPL6, NUP85, POB3, RSC9, SCM3, SPT6,
SSN6, TAF10, TCC1, TFC4
